Disease: Early repolarization syndrome
Species: Homo sapiens
Database: Orphanet rare diseases and associated genes
Identifier: ORPHA:728619
Parent terms: is a Genetic cardiac rhythm disease

Associated genes (2):
- ABCC9 (ATP binding cassette subfamily C member 9): major susceptibility factor, PMID:24439875
- KCNJ8 (potassium inwardly rectifying channel subfamily J member 8): major susceptibility factor, PMID:22562657
